17-beta-estradiol 3-sulfate-17-(beta-D-glucuronide)
Homo sapiens, Harmonizome dataset HMDB Metabolites of Enzymes

A steroid glucosiduronic acid that has formula C24H31O11S. (Chemical Entities of Biological Interest Ontology, CHEBI_792)

Link: http://www.hmdb.ca/metabolites/HMDB10358
Set type: metabolite
Association: protein-metabolite associations by manual literature curation
Measurement: association by literature curation

Genes (8):
GUSB, UGT1A1, UGT1A4, UGT1A6, UGT1A9, UGT2B11, UGT2B4, UGT2B7
